Disease: Fetal Nutrition Disorders
Species: Homo sapiens
Database: Rat Genome Database disease ontology annotations
Description: Disorders caused by nutritional imbalance, either overnutrition or undernutrition, in the FETUS in utero.
Identifier: DOID:9004797
Synonyms: Fetal Malnutrition; Fetal Nutrition Disorder
Parent terms: is a Fetal Diseases; is a Malnutrition
Evidence codes: EXP inferred from experiment; ISO sequence orthology

Genes annotated directly (6):
- COL1A1 (collagen type I alpha 1 chain): ISO PMID:23977013
- COL1A2 (collagen type I alpha 2 chain): ISO PMID:23977013
- MAOA (monoamine oxidase A): EXP from CTD PMID:22340208
- NPHS1 (NPHS1 adhesion molecule, nephrin): ISO PMID:23977013
- NPHS2 (NPHS2 stomatin family member, podocin): ISO PMID:23977013
- ZEB2 (zinc finger E-box binding homeobox 2): ISO PMID:23977013
